Organism: Mus musculus
Source: MSigDB 2026.2.Mm, GO biological process

Members (183):
Adora2a, Anxa1, Arg1, Arg2, Ascl2, Atm, Axl, Bank1, Bcl6, Bmp4, Btk, Btla, Btn2a2, Casp3, Cbfb, Cbl, Cblb, Cd24a, Cd274, Cd276, Cd300a, Cd44, Cd69, Cd74, Cd80,
Cd86, Cdkn2a, Ceacam1, Cebpb, Clec12a, Clec4g, Clnk, Crtam, Csk, Ctla4, Ctsg, Dapl1, Dlg1, Dlg5, Dtx1, Dusp22, Dusp3, Erbb2, Fas, Fbxo38, Fbxo7, Fcgr2b, Fgl1, Fgl2, Fgr,
Flt3, Foxj1, Foxp3, Fyn, Gal, Gimap3, Gimap5, Gli3, Glmn, Gnrh1, Gpnmb, H2-Aa, Havcr2, Hfe, Hlx, Hmgb1, Hmgb3, Hspb1, Id2, Ido1, Ifnb1, Ihh, Il10, Il2, Il20rb,
Il2ra, Il4, Il4i1, Il4ra, Ildr2, Inpp5d, Irf1, Itch, Jak3, Klhl22, Lag3, Laptm5, Lax1, Lgals1, Lgals3, Lgals9, Lilrb4a, Loxl3, Lrrc32, Lst1, Lyn, Mad1l1, Mapk3, Marchf7, Mdk,
Mertk, Ndfip1, Nfkbid, Nrarp, Pag1, Parp3, Pawr, Pdcd1, Pdcd1lg2, Pde5a, Peli1, Pf4, Pglyrp1, Pglyrp2, Pglyrp3, Pglyrp4, Pibf1, Pkn1, Pla2g2d, Pla2g2f, Pla2g5, Prdm1, Prdx2, Prkaa1, Prkar1a,
Prnp, Ptpn11, Ptpn2, Ptpn22, Ptpn6, Rag2, Rc3h1, Rc3h2, Rhbdd3, Ripor2, Runx1, Runx3, Samsn1, Scgb1a1, Scrib, Sdc4, Sfrp1, Sftpd, Shh, Skint2, Slc4a2, Slfn1, Smad7, Socs1, Socs5,
Socs6, Sox11, Spn, Stat5a, Tarm1, Tbc1d10c, Tbx21, Tgfb1, Tigit, Tmem131l, Tnfaip3, Tnfaip8l2, Tnfrsf13b, Tnfrsf14, Tnfrsf21, Tnfsf18, Tnfsf4, Twsg1, Tyro3, Tyrobp, Ufl1, Usp5, Vsig4, Vsir, Vtcn1,
Xcl1, Ywhag, Zbtb7b, Zc3h12a, Zc3h12d, Zc3h8, Zfp35, Zfp608

Gene list: GOBP_NEGATIVE_REGULATION_OF_LYMPHOCYTE_ACTIVATION
negative regulation of lymphocyte activation
Exact source: GO:0051250
